Organism: Mus musculus
Source: Alliance of Genome Resources curated wild-type expression
Aspect: anatomical structure

Genes expressed here (6):
- Vip (vasoactive intestinal polypeptide): (TS26, immunohistochemistry)
- Nos1 (nitric oxide synthase 1, neuronal): (TS26, immunohistochemistry)
- Calca (calcitonin/calcitonin-related polypeptide, alpha): (TS28, immunohistochemistry); (TS26, immunohistochemistry)
- Uchl1 (ubiquitin carboxy-terminal hydrolase L1): (TS22, immunohistochemistry); (TS26, immunohistochemistry); 2 more
- Th (tyrosine hydroxylase): (TS24, immunohistochemistry); (TS28, immunohistochemistry); 1 more
- Nefh (neurofilament, heavy polypeptide): (TS22, immunohistochemistry); (TS26, immunohistochemistry); 1 more

Structure: nerve of outer layer of bladder
Identifier: EMAPA:36346
Parent terms: part of nerve of bladder; part of outer layer of bladder
